# URX(WBbt:0006846)

Organism: Caenorhabditis elegans
Source: WormEnrichr library Anatomic Associations WormBase 2018
Set type: genes associated with an anatomical structure

Genes (47):
tmc-1, eol-1, nphp-1, gcy-25, unc-17, pdl-1, mnm-2, rig-6, dop-5, gcy-1, ace-3, acc-2, dop-6, flp-11, dyf-11, arrd-4, pef-1, dkf-2, unc-47, rig-4, gcy-32, glb-5, egl-13, ins-7, top-1,
npr-1, flp-10, clc-6, cho-1, ins-3, nphp-4, Y55D5A.1, cam-1, ins-4, flp-8, flp-19, flp-21, sra-10, unc-86, egl-2, ace-4, fax-1, gcy-33, ncx-5, gpa-8, pdfr-1, gcy-35
